Organism: Homo sapiens
Source: Harmonizome dataset COSMIC Cell Line Gene CNV Profiles
Set type: cell line
Association: gene-cell line associations by copy number variation of gene across cell lines
Measurement: copy number variation by microarray

High copy number (549):
SRGAP1, KICS2, C12orf56, RXYLT1, DPY19L2, WIF1, PNMA3, PNMA6A, MAGEA1, XPOT, NSDHL, ZNF185, CETN2, PNMA5, ZNF275, PNMA6B, TBK1, CAPS2, POLR2J2, LOC100507377, MIR4467, GLIPR1L2, GLIPR1L1, ADAMTS3, MIR5090,
LEMD3, LRWD1, POLR2J3, POLR2J, KRR1, SPDYE2B, RASA4B, TBC1D30, GLIPR1, LOC100289561, IL26, MIR548Z, GNS, ORAI2, LOC100630923, MIR548C, SNORA70, RASSF3, ALKBH4, IL22, IFNG, PRKRIP1, LINC02389, FIS1, LLPH,
SAXO6, CLDN15, IRAK3, RPSAP52, MOGAT3, NAT16, MIR4653, ZNHIT1, TMBIM4, RASA4, DYRK2, HELB, MSRB3, AP1S1, PLOD3, VGF, SLC13A1, TRIM56, ASB15, NDUFA5, SPAM1, LMOD2, HYAL4, SERPINE1, WASL,
TMEM229A, HMGA2, GRIP1, TAS2R16, IQUB, HYAL6P, EPO, EPHB4, MIR93, CASTOR3P, LRCH4, DPY19L2P2, MCM7, RNF148, AP4M1, SAP25, AGFG2, PPP1R35, FEZF1-AS1, PUS7, GNB2, TAF6, DLD, MIR106B, SYPL1,
ZNF3, ZSCAN21, PTPRZ1, PMS2P1, RAP1B, TFR2, MEPCE, CNPY4, TSC22D4, LAMTOR4, CAND1, SNORA70G, FBXL13, RNF133, FEZF1, STAG3, TRIP6, GAL3ST4, FBXO24, LAMB4, PCOLCE-AS1, LAMB1, MIR4658, GIGYF1, ACHE,
SPACDR, NAMPT, MOSPD3, PVRIG, PCOLCE, NRCAM, ZAN, PILRB, POP7, TRAPPC14, PNPLA8, MUC3B, EFCAB10, GPC2, MUC3A, ARMC10, UFSP1, SLC12A9, PILRA, COPS6, SPDYE3, LRRC17, LHFPL3-AS1, CADPS2, SRPK2,
THAP5, NYAP1, LHFPL3-AS2, RINT1, ATXN7L1, MBLAC1, LDB3, CDHR3, SRRT, ZCWPW1, FAM185A, LOC100507250, ACTL6B, GPR37, MUC17, MUC12, MIR25, MIR4258, DCST1, WNT16, SLC26A3, SLC26A4-AS1, DCST2, FLAD1, LOC100505666,
PSMC2, FAM3C, SLC26A4, SLC26A5, KMT2E, RPL19P12, GPR22, DNAJC2, PMPCB, SHC1, BCAP29, CPSF6, DNAJB9, MIR1279, PMVK, COG5, ORC5, AZGP1, AZGP1P1, ZBTB7B, LENEP, PBXIP1, PYGO2, HBP1, CKS1B,
NUP107, RELN, NAPEPLD, DUS4L, CBLL1, ZKSCAN1, LYZ, ZKSCAN5, CYP3A4, GNAT3, CYP3A7, PIK3CG, YEATS4, CCDC71L, TRIM4, ZBED8L, ZSCAN25, LINC02903, CPSF4, ATP5MF-PTCD1, ZNF655, LHFPL3, PTCD1, BUD31, ZNF789,
ATP5MF, OR2AE1, PPP1R3A, GJC3, CYP3A43, PRKAR2B, CYP3A7-CYP3A51P, ZNF394, CYP3A5, MIR3666, PDAP1, SAMTOR, STEAP1, TSPAN12, TRRAP, FRS2, STEAP2, GPR85, NPTX2, MIR3609, DPY19L2P4, LSMEM1, MYH16, TMEM168, SLC35E3,
TEX47, CPED1, LOC101409256, EIF3IP1, ZNF804B, GTPBP10, ING3, ARPC1A, TMEM130, CLDN12, ARPC1B, MDFIC, ADAR, BRI3, BAIAP2L1, IFRD1, ZNF277, KCNN3, CHRNB2, FOXP2, SHE, SMURF1, UBE2Q1, KPNA7, CRCT1,
LCE5A, CRNN, MDM2, KCND2, MGC72080, SRI, STEAP4, LOC100130075, ASNS, CPM, IL6R, HAX1, LCE1F, FLG, OCM2, AQP10, LCE3E, LCE3A, ATP8B2, CDK14, FLG2, RPTN, LCE1C, SPRR1A, LCE1A,
SPRR1B, KPRP, LCE1B, SAMD9, AKAP9, LCE4A, SPRR3, TCHH, TCHHL1, MIR190B, SMCP, IVL, SPRR2D, KPLCE, CFAP141, LCE3D, UBAP2L, ADAM22, LTAP1, LCE2C, SAMD9L, FZD1, LCE2B, LCE2A, LCE2D,
TPM3, HRNR, LELP1, PRR9, LOC100506136, CYP51A1, NAA38, INTS3, ANKIB1, MGC16142, SEM1, RAB13, KRIT1, RPS27, SPRR2E, GATAD2B, PEX1, ANKRD7, LORICRIN, CRTC2, SPRR2B, SPRR2C, LRRD1, SPRR2F, GATAD1,
JTB, SLC27A3, SPRR2G, ERVW-1, SPRR4, TFPI2, GNG11, HEPACAM2, NUP210L, SNORA67, BET1, CREB3L4, SLC39A1, DENND4B, RBM48, S100A6, S100A4, PON1, SPRR2A, S100A5, SNORA58, S100A8, S100A9, MIR4652, COL1A2,
DLX6-AS1, PEG10, S100A1, FAM133B, CASD1, SLC25A13, S100A3, PDK4, S100A7P3, SDHAF3, S100A2, CHTOP, PGLYRP4, SNAPIN, S100A14, S100A12, PGLYRP3, PON3, S100A13, ILF2, TAC1, ASB4, S100A7A, VPS50, TFEC,
SGCE, PON2, S100A16, GNGT1, DYNC1I1, DLX6, S100A7, NPR1, TES, DLX5, CTTNBP2, CFTR, CDK6, MIR653, WNT2, CAV2, MIR489, ASZ1, ST7-OT3, CALCR, CAV1, PPP1R9A, ST7-AS2, ST7-AS1, ST7-OT4,
ST7, MET, CAPZA2, SRD5A1, NSUN2, UBE2QL1, MED10, MIR4454, LINC02145, IRX1, CFAP90, ADAMTS16, CCT5, CMBL, ATPSCKMT, ANKRD33B, MARCHF6, ROPN1L-AS1, FASTKD3, MTRR, ROPN1L, DAP, MIR4636, MIR4458, LOC729506,
SNORD123, SEMA5A, TAS2R1, ANKH, MIR4637, DNAH5, OTULINL, LOC100130744, TRIO, FBXL7, SNORA25, FAM156B, XAGE3, H2AX, C2CD2L, DPAGT1, FAM156A, GPR173, TSPYL2, FOXR1, SNORA14B, BCL9L, MIR4492, TARBP1, RPS25,
DDX6, HYOU1, MIR3656, VPS11, CENATAC, CXCR5, HMBS, TRAPPC4, UPK2, RBM34, MIR4753, SLC37A4, RPL23AP64, TOMM20, KBTBD3, MIR4285, MYL10, SPDYE6, ARCN1, AASDHPPT, CASP4, SH2B2, ARID4B, TREH, PHLDB1,
IFT46, CUX1, IRF2BP2, MSANTD4, LOC643733, CASP5, CASP12, LINC00184, CARD18, CUL5, CARD17P, ACAT1, COL26A1, LOC643923, CASP1, SLN, GUCY1A2, SLC35F2, ALKBH8, ELMOD1, CWF19L2, CARD16, GRIA4, RAB39A, NPAT,
C11orf65, ATM, EXPH5, AASS, POGLUT3, LRRN3, DDX10, DDI1, PDGFD, IMMP2L, DOCK4, BHLHA15, TDRD10, TECPR1, LMTK2, LCE1E, LCE1D, MIR591, MIR4278, TENT4A, LOC442132, ADCY2, LOC285692, CTNND2

Low copy number (55):
- PARP11 (poly(ADP-ribose) polymerase family member 11)
- PRMT8 (protein arginine methyltransferase 8)
- LRRC1 (leucine rich repeat containing 1)
- MLIP-IT1 (MLIP intronic transcript 1)
- BRD10 (bromodomain containing 10)
- MLANA (melan-A)
- ERMP1 (endoplasmic reticulum metallopeptidase 1)
- MIR4665 (microRNA 4665)
- RANBP6 (RAN binding protein 6)
- PLGRKT (plasminogen receptor with a C-terminal lysine)
- PDCD1LG2 (programmed cell death 1 ligand 2)
- CD274 (CD274 molecule)
- RLN2 (relaxin 2)
- RLN1 (relaxin 1)
- AK3 (adenylate kinase 3)
- RCL1 (RNA terminal phosphate cyclase like 1)
- SPATA6L (spermatogenesis associated 6 like)
- UHRF2 (ubiquitin like with PHD and ring finger domains 2)
- IL33 (interleukin 33)
- INSL4 (insulin like 4)
- SLC1A1 (solute carrier family 1 member 1)
- PLPP6 (phospholipid phosphatase 6)
- CDC37L1 (cell division cycle 37 like 1, HSP90 cochaperone)
- TPD52L3 (TPD52 like 3)
- INSL6 (insulin like 6)
- GLDC (glycine decarboxylase)
- MIR101-2 (microRNA 101-2)
- JAK2 (Janus kinase 2)
- CSTF2T (cleavage stimulation factor subunit 2 tau variant)
- DPP6 (dipeptidyl peptidase like 6)
- CD69 (CD69 molecule)
- MLIP (muscular LMNA interacting protein)
- KDM4C (lysine demethylase 4C)
- PRKG1 (protein kinase cGMP-dependent 1)
- MIR605 (microRNA 605)
- EGOT (eosinophil granule ontogeny transcript)
- FOXD4 (forkhead box D4)
- KCNV2 (potassium voltage-gated channel modifier subfamily V member 2)
- VLDLR (very low density lipoprotein receptor)
- GLIS3 (GLIS family zinc finger 3)
- PUM3 (pumilio RNA binding family member 3)
- GLIS3-AS1 (GLIS3 antisense RNA 1)
- ZNG1A (Zn regulated GTPase metalloprotein activator 1A)
- DMRT2 (doublesex and mab-3 related transcription factor 2)
- SMARCA2 (SWI/SNF related BAF chromatin remodeling complex subunit ATPase 2)
- DMRT3 (doublesex and mab-3 related transcription factor 3)
- DOCK8 (dedicator of cytokinesis 8)
- DOCK8-AS1 (DOCK8 antisense RNA 1)
- DMRT1 (doublesex and mab-3 related transcription factor 1)
- RFX3 (regulatory factor X3)
- KANK1 (KN motif and ankyrin repeat domains 1)
- SNORD27 (small nucleolar RNA, C/D box 27)
- OR52N5 (olfactory receptor family 52 subfamily N member 5)
- FFAR3 (free fatty acid receptor 3)
- OR52N1 (olfactory receptor family 52 subfamily N member 1)

Gene set: NCI-H1993
disease: adenocarcinoma; non-small cell lung cancer (lung primary) (Cell Line Ontology, CLO_0008036)
